# phospholipase binding

Organism: Sus scrofa
Source: Gene Ontology annotations
Aspect: molecular function
Evidence codes: IBA biological aspect of ancestor; IEA electronic annotation

Binding to a phospholipase.

Genes annotated directly (1):
- APOC2 (apolipoprotein C2): enables, IBA

Genes annotated directly: enables, IEA (11):
BLNK, BTK, DGKQ, FYN, LCK, LMNB1, PLA2R1, SRC, SRSF3, SYK, WAS

Identifier: GO:0043274
Parent terms: is a enzyme binding
